# Rap2a

Organism: Mus musculus
Source: miEAA, miRTarBase mature

microRNAs (7):
mmu-miR-136-5p mmu-miR-149-5p mmu-miR-223-3p mmu-miR-3095-5p mmu-miR-466h-3p mmu-miR-693-3p mmu-miR-742-3p
